endocardial precursor
Danio rerio, ZFIN single-gene phenotypes, by affected structure or process

Is a portion of tissue part of the heart primordium which will give rise to the endocardium.

Identifier: ZFA:0005489
Parent terms: is a anatomical entity; is a portion of tissue; part of heart primordium
Aspect: zebrafish anatomy

Genes whose perturbation gives this phenotype (2):
- map3k22 (mitogen-activated protein kinase kinase kinase 22): (increased amount) map3k22<nksagff27cGt/nksagff27cGt> ZDB-PUB-220510-18
- itga5 (integrin subunit alpha 5): (spatial pattern) itga5<tbfe1/tbfe1> ZDB-PUB-200708-11; (mislocalized abaxially) itga5<tbfe1/tbfe1> ZDB-PUB-200708-11
